microRNA set: PRAMEF1
Species: Homo sapiens
Database: miEAA, miRTarBase mature

microRNAs (8):
hsa-miR-5579-3p hsa-miR-1183 hsa-miR-212-3p hsa-miR-6760-3p hsa-miR-132-3p hsa-miR-6870-3p hsa-miR-1208 hsa-miR-335-5p
